Organism: Homo sapiens
Source: Harmonizome dataset DISEASES Text-mining Gene-Disease Association Evidence Scores
Set type: disease
Association: gene-disease associations from automated text-mining of biomedical literature
Measurement: association by text-mining

Genes (233):
EWSR1, FLI1, CD99, CCNB3, ENO2, ATF1, IGF1R, ETV1, ETV4, FUS, DUX4L8, TAF15, STEAP1, DUX4L6, IGLC7, BCOR, WT1, PRMT8, SYP, FLII, STAG2, NFATC2, ZNF43, POLR2D, COLQ,
DTL, B3GAT1, PAX3, CEP41, GATD3, STRAP, NCAM1, ECHDC2, ETS1, DVL2, MYOG, MTOR, U2AF2, IFT54, STEAP2, IGF1, EYA3, FZD3, ABLIM1, NR0B1, LRRC15, SS18, AKT1, BCR, INSRR,
BAIAP3, UQCRH, NUTM1, GLI1, RASSF2, TP53, DVL1, TARBP2, SMUG1, STK26, PTPRC, STK3, PDGFRA, POLR2G, DNAJA4, FOXO1, CSDE1, PAX7, NFRKB, WNT3A, SFPQ, MYCN, PRMT1, SMARCB1, PAF1,
FANCL, TRIM25, NTNG1, WNT11, GGTLC1, RASSF10, REST, NES, PDGFRB, NKX2-2, NTNG2, PTPN13, MYOD1, FHOD1, MDM2, ALK, STEAP4, FOXO4, SLC25A37, HNRNPM, BMI1, CSF3, CD34, CDH11, DGCR8,
GSTM4, SLC38A5, FBXO5, MAP4K2, EHD1, CDKN2A, TNPO1, GFAP, CCND1, PRMT3, PRKCB, ERG, VIT, ZMYM3, BACH1, CALCB, CREB3L1, ANKRD2, THY1, SALL2, STEAP3, PIDD1, SMARCA5, BRD4, SLAMF6,
ESPL1, KCNH6, KDM1A, USP6, IGLL1, DLL4, ALPG, ALPP, ALPL, SSX1, RHD, DRAM1, OS9, IGKV1D-42, CD226, RYK, LRP6, PAX8, CENPV, CDAN1, ID2, JUN, DDX19B, DNA2, CTHRC1,
APOL6, ABL1, EGFR, KLRK1, MAP2K1, CAV1, DKK2, XAGE1B, TSPAN7, LIF, DVL3, ERBB4, DUSP5, PHF11, PDGFB, NAB2, NEFH, PIR, MGST1, KIF1A, MYF6, SOX6, CELA2A, MLF1, CDK8,
TNFSF18, E2F3, IGFBP3, CENPE, IGF2, NNAT, ULBP2, PDS5B, RASSF1, SCD, EZH2, AURKA, MAP3K7, SMC1A, CREB1, PARD6A, PCP2, ARAF, AURKB, CDC6, CD248, ZYX, WNT2B, SMC3, BCL11B,
DES, WNT5A, TGFBR2, DNTT, TH, DIRAS3, DPP9, PROM1, TOP1, PTPRD, ERBB3, ETV5, SSB, RAD21, EIF4E, NR4A3, TPRG1L, LSP1, CCN3, TLE1, KIT, HDGF, TAPBP, PLD2, MYF5,
SCN2A, BSG, EIF2AK3, LCK, ADA, FGF2, HLA-A, B2M

Gene set: peripheral primitive neuroectodermal tumor
A bone cancer that has_material_basis in neural crest cells derived_from undeveloped, undifferentiated neuroectoderm. (Human Disease Ontology, DOID_3369)
